# ketone body catabolic process

Organism: Mus musculus
Source: Gene Ontology annotations
Aspect: biological process
Evidence codes: IEA electronic annotation; IMP mutant phenotype; ISO sequence orthology; ISS sequence or structural similarity

The chemical reactions and pathways resulting in the breakdown of ketone bodies, any one of the three substances: acetoacetate, D-3-hydroxybutyrate (beta-hydroxybutyrate) or acetone. Ketone bodies can be used as an energy source as an alternative to glucose. Utilization of ketone bodies in peripheral tissues involves conversion of acetoacetate to acetoacetyl-CoA, which is then converted to two molecules of acetyl-CoA.

Genes annotated directly (5):
- Acat1 (acetyl-Coenzyme A acetyltransferase 1): involved in, IEA; ISO
- Adhfe1 (alcohol dehydrogenase, iron containing, 1): involved in, ISS; IEA; ISO
- Oxct1 (3-oxoacid CoA transferase 1): acts upstream of or within, IMP PMID:21209089 | involved in, IEA; ISO
- Oxct2a (3-oxoacid CoA transferase 2A): involved in, IEA
- Oxct2b (3-oxoacid CoA transferase 2B): involved in, IEA

Identifier: GO:0046952
Synonyms: ketolysis; ketone body breakdown; ketone body catabolism; ketone body degradation; utilization of ketone bodies
Parent terms: is a small molecule catabolic process; is a fatty acid derivative catabolic process
